Organism: Homo sapiens
Source: Gene Ontology annotations
Aspect: molecular function
Evidence codes: IBA biological aspect of ancestor; IDA direct assay; IEA electronic annotation; IMP mutant phenotype; TAS traceable author statement

Genes annotated directly (8):
- FUT3 (fucosyltransferase 3 (Lewis blood group)): enables, IDA PMID:1977660; TAS
- FUT4 (fucosyltransferase 4): enables, TAS PMID:11698403; TAS; IEA
- FUT5 (fucosyltransferase 5): enables, TAS PMID:11698403; TAS
- FUT6 (fucosyltransferase 6): enables, TAS PMID:11698403; TAS
- FUT7 (fucosyltransferase 7): enables, IDA PMID:11278338; TAS PMID:11698403; IMP PMID:15926890; IMP PMID:23192350; 5 more
- FUT9 (fucosyltransferase 9): enables, TAS PMID:11698403; IDA (part of oligosaccharide biosynthetic process; occurs in trans-Golgi network) PMID:18395013; IDA PMID:37202521; TAS; 1 more
- POFUT3 (protein O-fucosyltransferase 3): enables, TAS PMID:11698403; IEA; IBA
- POFUT4 (protein O-fucosyltransferase 4): enables, IEA; IBA

GO term: alpha-(1->3)-fucosyltransferase activity
Catalysis of the transfer of an L-fucosyl group from GDP-beta-L-fucose to an acceptor molecule to form an alpha-(1->3) linkage.
Identifier: GO:0046920
Synonyms: alpha(1,3)-fucosyltransferase activity; alpha-(1,3)-fucosyltransferase activity; alpha-1,3-fucosyltransferase activity
Parent terms: is a fucosyltransferase activity
Child terms with annotated genes: 4-galactosyl-N-acetylglucosaminide 3-alpha-L-fucosyltransferase activity (6)
